Phenotype: increased circulating glucagon level
Species: Rattus norvegicus
Database: Rat Genome Database, Mammalian Phenotype annotations
Description: increase in the blood concentration of the peptide hormone secreted by the alpha cells of the pancreas that normally plays an important role in regulation of blood glucose concentration, ketone metabolism, and several other biochemical and physiological processes
Identifier: MP:0002712
Parent terms: is a abnormal circulating glucagon level; is a increased circulating hormone level

Genes whose perturbation gives this phenotype (1):
- Dpp4 (dipeptidylpeptidase 4): PMID:19327106
